Set: Y branching of actin filaments
Species: Homo sapiens
Database: Enrichr library BioPlanet 2019
Set type: genes taking part in a curated pathway
Resource: https://tripod.nih.gov/bioplanet/

Genes (21):
- ABI2 (abl interactor 2)
- ABL2 (ABL proto-oncogene 2, non-receptor tyrosine kinase)
- ACTA1 (actin alpha 1, skeletal muscle)
- ACTR2 (actin related protein 2)
- ACTR3 (actin related protein 3)
- ARPC1A (actin related protein 2/3 complex subunit 1A)
- ARPC1B (actin related protein 2/3 complex subunit 1B)
- ARPC2 (actin related protein 2/3 complex subunit 2)
- ARPC3 (actin related protein 2/3 complex subunit 3)
- ARPC4 (actin related protein 2/3 complex subunit 4)
- CDC42 (cell division cycle 42)
- NCK1 (NCK adaptor protein 1)
- NCKAP1 (NCK associated protein 1)
- NTRK1 (neurotrophic receptor tyrosine kinase 1)
- PIR (pirin)
- PSMA7 (proteasome 20S subunit alpha 7)
- RAC1 (Rac family small GTPase 1)
- WASF1 (WASP family member 1)
- WASF2 (WASP family member 2)
- WASF3 (WASP family member 3)
- WASL (WASP like actin nucleation promoting factor)
